congenital symmetric circumferential skin creases 2
Xenopus laevis, Alliance of Genome Resources disease annotations

A multiple benign circumferential skin creases on limbs characterized by folding of excess skin, which leads to ringed creases, primarily of the limbs, intellectual disability, cleft palate, and dysmorphic features that has material basis in heterozygous mutation in the MAPRE2 gene on chromosome 18q12.1-q12.2.

Identifier: DOID:0112243
Synonyms: CSCSC2; MAPRE2-related condition
Parent terms: is a autosomal dominant disease; is a multiple benign circumferential skin creases on limbs
Evidence codes: IEA electronic annotation

Associated genes (2):
- mapre2.L (microtubule associated protein RP/EB family member 2 L homeolog): implicated via orthology, IEA based on MAPRE2 (Hsa)
- mapre2.S (microtubule associated protein RP/EB family member 2 S homeolog): implicated via orthology, IEA based on MAPRE2 (Hsa)
